Compound: saxagliptin
Species: Homo sapiens
Database: DrugCentral

Targets (5):
- CYP3A4 (cytochrome P450 family 3 subfamily A member 4): enzyme
- DPP8 (dipeptidyl peptidase 8): pKi 6.89; enzyme
- ABCB1 (ATP binding cassette subfamily B member 1): transporter
- DPP9 (dipeptidyl peptidase 9): pKi 7.15; enzyme
- DPP4 (dipeptidyl peptidase 4): inhibitor; mechanism of action; pKi 9.22; enzyme
